Organism: Homo sapiens
Source: ChEA3 tissue library, brain
Content: genes co-expressed with the factor in samples of this tissue

Co-expressed genes (300):
GADD45G, TLX3, DLL3, CDKN1C, DLL1, RCOR2, TFAP2B, FAM110A, PDPN, H3-3A, TUBA4B, RGS16, HOXB2, RPL24, CD24, DNM1P24, OR6C73P, OR8K1, BCL7A, AC023274.6, IGF2BP1, RPS26, POU3F4, RPS20, OR51A9P,
RPS21, GAPDHP56, RP11-432M8.16, CTD-2564P9.3, RP11-962G15.2, RP11-60C6.6, WBP1LP5, CTB-60E11.12, NACA, RP4-801G22.3, RPS13, TRBV6-6, OR6N1, OR51L1, OR9G9, OR10U1P, DEFB4A, RP11-366M4.14, OR4X1, COTL1, CLDN5, POLR3KP1, AC006386.1, AC012005.1, CDY20P,
UBQLN4P2, IGLV4-3, OR4D8P, OR4C46, RBM22P13, BPY2, BPY2B, BPY2C, RP11-48L13.1, OR51D1, IGKV2D-14, NOP53, IGKV2-23, OR10H3, RP11-449D8.3, RP4-666O22.3, RP11-23A22.1, CH507-236L23.4, AC073850.6, AARS1P1, OR5A2, RP4-801G22.2, RP11-88L20.1, RP4-810F7.1, OR6Y1,
MAS1LP2, OR4D11, OR10Z1, PRYP4, OR10G5P, SLC20A1P2, CDY1B, FAM166AP2, RP11-1081L13.5, RP1-138A5.2, AC002523.1, OR6U2P, OR4K4P, RP11-173M1.3, CLUHP2, IGHV1OR15-9, IGHV1OR21-1, OR5AR1, RP11-404F10.5, RP11-384D10.1, RP11-323C15.1, OR2A15P, OR51H2P, CEACAM18, AC171558.2,
RP11-160C18.4, RP11-210L7.1, OR51G1, RP1-276J11.3, OR4K14, RP11-480G7.3, AC008984.7, IGHV8-51-1, RP11-285A15.1, XTBD1P3, OR4A9P, CTD-2345H1.1, IGKV2OR2-10, RP11-212J19.1, OR4B1, RPL7A, OR5L2, OR9G3P, RP11-1360M22.10, IGFL1P2, RPL23AP76, IGKV1-37, RP11-52M17.1, BPIFB6, AC073465.2,
AC006499.7, OR8Q1P, IGKV1D-35, AC006499.3, MAGEB6B, RP4-775C13.3, OR9G1, RP11-168P6.2, OR5D15P, COL11A2P1, DUX4L8, OR4F14P, OR9K2, RP11-25D10.1, SSX19P, RP6-14C6.3, OR4A2P, AC006328.9, OR1S1, CTD-2351A8.1, IGKV2-40, IGHVII-26-2, OR52J2P, IGHV3-75, PRAMEF10,
HNRNPDP2, NME1P1, RP11-121C1.1, OR4A42P, RPL18AP17, OR2G2, OR6K4P, AK4P5, OR10G9, OR10A7, EEF1A1P40, OR4A41P, RP11-290L1.7, SIGLEC26P, RP11-241N4.2, TRBV23OR9-2, OR51P1P, RP6-29D12.2, OR4K13, OR11K2P, OR2AS2P, PRAMEF32P, RP3-344J20.3, ZNF861P, KRTAP9-4,
IGHV3-33-2, IGHV3-52, RP11-359P18.8, AC008984.5, OR10J9P, OR4K17, OR4N5, GSTA12P, OR51G2, OR4K12P, TRBV25OR9-2, FTLP18, TRBV24OR9-2, AF003529.2, MRPS35P2, RPL36P1, CRPP1, XXBAC-BPG16N22.5, NIP7P1, GS1-69O6.1, OR51S1, RP11-630H24.3, RP5-1050K3.3, IGHV3OR16-11, TRGV11,
OR5L1, IGLJCOR18, OR1E3, IGKV1-32, S100A7P3, LL22NC03-23C6.12, IGKV3-7, SLC20A1P3, GKN3P, AC010970.2, OR5M4P, TRBV15, AC006499.6, AC012075.1, RP4-576H24.5, OR4Q2, IGHVII-22-1, RP5-905H7.4, RP11-812E19.5, OR10R3P, KIR3DP1, CH507-154B10.3, IGLV3-29, RP11-421B23.2, IGKV2-10,
RP11-464I4.1, OR4F1P, RP11-174E22.2, KRT127P, RP11-103C3.2, MTND6P20, RP1-139G21.4, IGKV2D-10, FCF1P9, IGHVIII-25-1, AC092601.1, ANKRD60, AC006499.5, WBP1LP11, IGLV3-26, RP11-499P1.1, AC004062.2, OR52Y1P, CDY15P, RP5-824H1.1, RP11-344N17.13, IGLV3-16, IGKV3D-34, RP11-710N8.3, UGT2B24P,
RP11-656A10.1, ASH2LP1, IGKV1-22, TRBV22OR9-2, RP11-358N4.5, CHEK2P3, OR5M9, MTND5P34, IGHVIII-2-1, LL22NC03-30E12.13, OR4R2P, RP11-507A3.1, IGHV3-63, FRG2HP, IGLVI-68, SUMO2P5, RAC1P6, CYP2A7P1, RP11-561G1.3, IGKV2D-26, OR6C1, RP11-80F22.16, IGKV2D-24, TOMM22P1, RP11-701B6.1,
IGLV10-67, RP11-228O6.2, PRAMEF29P, KRT19P6, ZACNP1, CH17-223I5.1, RP11-633G11.1, GAPDHP53, CTD-2132H18.5, DEFB106B, IGKV1D-37, CDY8P, RP11-432M8.20, OR7A11P, RP11-170L3.6, OR4A21P, OFD1P8Y, CDY11P, LCE1D, MTCYBP9, OR9I3P, CSTP2, OR2T7, LL22NC03-75A1.9, CTC-339O9.2

Transcription factor: HES6 (hes family bHLH transcription factor 6)
